Organism: Sus scrofa
Source: Gene Ontology annotations
Aspect: molecular function
Evidence codes: IBA biological aspect of ancestor; IEA electronic annotation

Genes annotated directly (4):
- SLC36A2 (solute carrier family 36 member 2): enables, IBA; IEA
- SLC25A22 (solute carrier family 25 member 22): enables, IEA
- SLC36A1 (solute carrier family 36 member 1): enables, IBA; IEA
- SLC36A3 (solute carrier family 36 member 3): enables, IBA

GO term: amino acid:proton symporter activity
Enables the transfer of a solute or solutes from one side of a membrane to the other according to the reaction: amino acid(out) + H+(out) = amino acid(in) + H+(in).
Identifier: GO:0005280
Synonyms: hydrogen:amino acid symporter activity
Parent terms: is a amino acid:monoatomic cation symporter activity; is a solute:proton symporter activity
Child terms with annotated genes: proline:proton symporter activity (2)
